Set: 12640676-Table5
Species: Homo sapiens
Database: Harmonizome dataset GeneSigDB Published Gene Signatures
Study: PMID:12640676
Link: http://genesigdb.org/genesigdb/signaturedetail.jsp?signatureId=12640676-Table5
Set type: PubMedID
Association: gene-PubMedID associations by PubMedID of publication reporting gene signature
Measurement: association by data aggregation

Genes (12):
AQP3, CCL20, HSPA8, KLK6, KRT16, ODC1, S100A8, S100A9, SLPI, SPRR1A, THBS1, TNC
